# cellular response to fatty acid (GO:0071398)

Organism: Homo sapiens
Source: miEAA, GO Annotations indirect mature

microRNAs (152):
hsa-let-7b-5p, hsa-let-7f-2-3p, hsa-miR-103a-3p, hsa-miR-105-5p, hsa-miR-10a-5p, hsa-miR-10b-5p, hsa-miR-1185-1-3p, hsa-miR-1185-2-3p, hsa-miR-122-5p, hsa-miR-1225-5p, hsa-miR-1227-3p, hsa-miR-1247-3p, hsa-miR-126-3p, hsa-miR-1277-5p, hsa-miR-1289, hsa-miR-1292-3p, hsa-miR-1303, hsa-miR-1304-3p, hsa-miR-130b-3p, hsa-miR-138-5p, hsa-miR-144-3p, hsa-miR-145-5p, hsa-miR-148a-3p, hsa-miR-148b-3p, hsa-miR-152-3p,
hsa-miR-155-5p, hsa-miR-16-5p, hsa-miR-181a-5p, hsa-miR-181b-5p, hsa-miR-181c-5p, hsa-miR-181d-5p, hsa-miR-182-5p, hsa-miR-1827, hsa-miR-190a-3p, hsa-miR-1910-3p, hsa-miR-192-3p, hsa-miR-196a-3p, hsa-miR-200b-3p, hsa-miR-200c-3p, hsa-miR-2114-5p, hsa-miR-223-5p, hsa-miR-224-3p, hsa-miR-26b-5p, hsa-miR-298, hsa-miR-29a-3p, hsa-miR-3120-3p, hsa-miR-3130-3p, hsa-miR-3160-5p, hsa-miR-3190-5p, hsa-miR-3194-3p,
hsa-miR-3198, hsa-miR-3200-3p, hsa-miR-329-3p, hsa-miR-335-5p, hsa-miR-339-5p, hsa-miR-340-3p, hsa-miR-3613-3p, hsa-miR-362-3p, hsa-miR-3622a-3p, hsa-miR-3622b-3p, hsa-miR-3682-5p, hsa-miR-369-3p, hsa-miR-3692-3p, hsa-miR-374c-5p, hsa-miR-377-3p, hsa-miR-377-5p, hsa-miR-384, hsa-miR-3926, hsa-miR-3941, hsa-miR-4251, hsa-miR-4252, hsa-miR-4262, hsa-miR-429, hsa-miR-4294, hsa-miR-4299,
hsa-miR-4309, hsa-miR-431-5p, hsa-miR-4310, hsa-miR-4311, hsa-miR-4328, hsa-miR-4421, hsa-miR-4480, hsa-miR-452-5p, hsa-miR-4537, hsa-miR-455-3p, hsa-miR-4668-5p, hsa-miR-4676-3p, hsa-miR-4684-5p, hsa-miR-4694-3p, hsa-miR-4695-3p, hsa-miR-4772-3p, hsa-miR-4777-3p, hsa-miR-4786-5p, hsa-miR-4789-3p, hsa-miR-4789-5p, hsa-miR-4793-3p, hsa-miR-5007-3p, hsa-miR-5011-5p, hsa-miR-508-5p, hsa-miR-511-3p,
hsa-miR-522-3p, hsa-miR-539-5p, hsa-miR-542-3p, hsa-miR-544a, hsa-miR-548at-5p, hsa-miR-548s, hsa-miR-554, hsa-miR-5580-3p, hsa-miR-5588-3p, hsa-miR-5690, hsa-miR-5691, hsa-miR-5699-3p, hsa-miR-593-3p, hsa-miR-603, hsa-miR-6086, hsa-miR-627-3p, hsa-miR-628-5p, hsa-miR-6499-3p, hsa-miR-6505-5p, hsa-miR-6511a-5p, hsa-miR-6512-3p, hsa-miR-6514-5p, hsa-miR-6516-5p, hsa-miR-655-3p, hsa-miR-658,
hsa-miR-6720-5p, hsa-miR-6732-3p, hsa-miR-6736-3p, hsa-miR-6738-3p, hsa-miR-6746-5p, hsa-miR-6765-3p, hsa-miR-6771-3p, hsa-miR-6771-5p, hsa-miR-6787-3p, hsa-miR-6794-3p, hsa-miR-6805-3p, hsa-miR-6818-3p, hsa-miR-6827-3p, hsa-miR-6849-3p, hsa-miR-6867-5p, hsa-miR-6890-3p, hsa-miR-6895-3p, hsa-miR-7-5p, hsa-miR-7157-5p, hsa-miR-766-3p, hsa-miR-767-5p, hsa-miR-7703, hsa-miR-7977, hsa-miR-8485, hsa-miR-892c-3p,
hsa-miR-924, hsa-miR-92a-3p
